Sodium voltage-gated channels (SCN)
Homo sapiens, HGNC gene groups

Identifier: HGNC group 184
Parent terms: subgroup of Sodium channels; subgroup of Voltage gated ion channels
Child terms with annotated genes: Sodium voltage-gated channel alpha subunits (9); Sodium voltage-gated channel beta subunits (4)

Sodium voltage-gated channel alpha subunits (9):
- SCN3A (sodium voltage-gated channel alpha subunit 3)
- SCN2A (sodium voltage-gated channel alpha subunit 2)
- SCN8A (sodium voltage-gated channel alpha subunit 8)
- SCN9A (sodium voltage-gated channel alpha subunit 9)
- SCN11A (sodium voltage-gated channel alpha subunit 11)
- SCN1A (sodium voltage-gated channel alpha subunit 1)
- SCN10A (sodium voltage-gated channel alpha subunit 10)
- SCN5A (sodium voltage-gated channel alpha subunit 5)
- SCN4A (sodium voltage-gated channel alpha subunit 4)

Sodium voltage-gated channel beta subunits (4):
- SCN1B (sodium voltage-gated channel beta subunit 1)
- SCN2B (sodium voltage-gated channel beta subunit 2)
- SCN3B (sodium voltage-gated channel beta subunit 3)
- SCN4B (sodium voltage-gated channel beta subunit 4)
